Organism: Mus musculus
Source: TransmiR v3, ChIP-seq

Level 1: binding at a predicted promoter (1):
mmu-mir-6236

Transcription factor: Dicer1 (dicer 1, ribonuclease type III)
